Organism: Gallus gallus
Source: Gene Ontology annotations
Aspect: biological process
Evidence codes: IEA electronic annotation

Genes annotated directly (1):
- HAND2 (heart and neural crest derivatives expressed 2): involved in, IEA

GO term: regulation of secondary heart field cardioblast proliferation
Any process that modulates the frequency, rate or extent of cardioblast proliferation in the second heart field. A cardioblast is a cardiac precursor cell. It is a cell that has been committed to a cardiac fate, but will undergo more cell division rather than terminally differentiating. The secondary heart field is the region of the heart that will form the majority of the mesodermal component of the right ventricle, the arterial pole (outflow tract) and the venous pole (inflow tract).
Identifier: GO:0003266
Synonyms: regulation of second heart field cardioblast proliferation; regulation of SHF cardioblast proliferation
Parent terms: is a regulation of cardioblast proliferation
